# MAP kinase tyrosine phosphatase activity

Organism: Mus musculus
Source: Gene Ontology annotations
Aspect: molecular function
Evidence codes: IBA biological aspect of ancestor

Catalysis of the reaction: MAP kinase tyrosine phosphate + H2O = MAP kinase tyrosine + phosphate.

Genes annotated directly: enables, IBA (4):
Dusp10 Dusp7 Dusp6 Dusp8

Identifier: GO:0033550
Synonyms: tyrosine-specific MAP kinase phosphatase activity
Parent terms: is a protein tyrosine phosphatase activity; is a MAP kinase phosphatase activity
